# ribosomal large subunit binding

Organism: Saccharomyces cerevisiae S288C
Source: Gene Ontology annotations
Aspect: molecular function
Evidence codes: IBA biological aspect of ancestor; IDA direct assay; IEA electronic annotation; IGI genetic interaction; IPI physical interaction

Binding to a large ribosomal subunit.

Genes annotated directly (12):
- OLA1 (Obg-like ATPase): enables, IEA
- NMD3 (ribosome-binding protein NMD3): enables, IDA PMID:11105761; IDA PMID:17347149; IEA; IBA
- NOP15 (rRNA-binding ribosome biosynthesis protein NOP15): enables, IDA (part of ribosomal large subunit biogenesis) PMID:27643814
- REH1 (Reh1p): enables, IGI with REI1 (part of ribosomal large subunit biogenesis) PMID:19433447; IDA PMID:39900920
- AAT2 (aspartate transaminase AAT2): enables, IDA PMID:35621265
- BUD20 (Bud20p): enables, IDA PMID:23045392
- CIC1 (Cic1p): enables, IDA (part of ribosomal large subunit biogenesis) PMID:27643814
- RRF1 (Rrf1p): enables, IBA
- RQC2 (Rqc2p): enables, IDA PMID:25554787; IBA
- TIF6 (translation initiation factor 6): enables, IDA PMID:9891075; IBA; IEA
- GCN2 (serine/threonine-protein kinase GCN2): enables, IDA PMID:2038314
- RKR1 (ubiquitin-protein ligase RKR1): enables, IDA PMID:25554787; IDA PMID:27385828; IBA

Complexes and other annotated entities (1):
- MEX67-MTR2 mRNA nuclear export factor complex: enables, IPI PMID:17434126

Identifier: GO:0043023
Parent terms: is a ribosome binding
